negative regulation of cellular response to hepatocyte growth factor stimulus
Bos taurus, Gene Ontology annotations

Any process that stops, prevents or reduces the frequency, rate or extent of cellular response to hepatocyte growth factor stimulus.

Identifier: GO:2001113
Synonyms: negative regulation of cellular response to HGF stimulus
Parent terms: is a negative regulation of cellular response to growth factor stimulus; is a regulation of cellular response to hepatocyte growth factor stimulus
Regulates: negatively regulates cellular response to hepatocyte growth factor stimulus
Aspect: biological process
Evidence codes: IEA electronic annotation

Genes annotated directly (1):
- ADAMTS12 (ADAM metallopeptidase with thrombospondin type 1 motif 12): involved in, IEA
